microRNA set: fat cell differentiation
Species: Homo sapiens
Database: miEAA, miRPathDB GO Biological process mature

microRNAs (33):
- hsa-miR-141-3p
- hsa-miR-451a
- hsa-miR-6889-5p
- hsa-miR-106a-5p
- hsa-miR-143-3p
- hsa-miR-184
- hsa-miR-34a-3p
- hsa-miR-138-5p
- hsa-miR-185-5p
- hsa-miR-96-5p
- hsa-miR-211-5p
- hsa-miR-206
- hsa-miR-126-3p
- hsa-miR-181b-5p
- hsa-miR-182-5p
- hsa-miR-133b
- hsa-miR-656-3p
- hsa-miR-4738-5p
- hsa-miR-200a-3p
- hsa-miR-9-5p
- hsa-miR-21-5p
- hsa-miR-22-3p
- hsa-miR-27a-3p
- hsa-miR-181a-5p
- hsa-miR-204-5p
- hsa-miR-135a-5p
- hsa-miR-29b-3p
- hsa-miR-200c-3p
- hsa-miR-181c-5p
- hsa-miR-223-3p
- hsa-miR-30c-5p
- hsa-let-7c-3p
- hsa-miR-29a-3p
